Transcription factor: ZFP3 (ZFP3 zinc finger protein)
Species: Homo sapiens
Database: ChEA3 tissue library, pancreas
Content: genes co-expressed with the factor in samples of this tissue

Co-expressed genes (300):
AKAP11, ENAM, UBR3, ARHGEF12, NR3C2, ZFP28, ZNF280B, APC, AFF1, WDFY3, LIG4, SOS2, SEC24B, MAP2, EPB41L3, BRAF, MTMR7, EYA3, STXBP5, MFSD6, MEF2A, RAP1A, EIF4E3, LATS1, RAB3GAP2,
AP1G1, KCND3, PDS5B, NCOA1, TMOD2, CCSER2, SYNJ1, DENND4A, PGR, LONRF2, ZNF41, BTRC, ST8SIA3, CLOCK, CPEB3, SEMA6D, METTL14, TMEM178B, BICRAL, IDS, HS6ST3, UNC79, SIK3, MIGA1, EPS15,
PPP3CB, ELL2, TNKS, FOXO1, WAC, RNF111, AFF4, GABRB3, MKLN1, GPRASP3, HCFC2, RAB27A, NRCAM, ATG2B, GRIK2, NMNAT2, CREB3L2, ZNF175, KIF3B, DCAF10, RGS7, NCAM1, STXBP1, RYBP, KIAA0319,
ELAPOR1, RSBN1, DNAJC6, TAB2, RAB3C, ESRRG, VWA5A, LRRC4, LYSMD3, USP34, PDCD4, COBLL1, PDZD8, SLC22A15, FOXP2, ENPP2, RCAN3, ZMYND11, STAM2, SMARCA2, OTUD4, SEC24D, XPR1, CSRNP3, ZBTB21,
SESN1, DPP8, ZBTB33, PJA2, ZNF25, ZNF275, FBXL17, RNF150, KLHDC10, LCORL, PUM2, FAM135A, TOX, TRAF6, SYN1, HIPK1, AP5M1, UFL1, WDR47, BMPR2, KIF1B, RAPGEF4, JAZF1, SEPTIN3, UTP3,
ATOSA, PDK3, PARM1, KDM7A, KIF5A, GPRIN3, ZNF510, GPR75, SLC7A2, CNOT4, MAP3K2, ZNF641, PHYHIPL, FBXO30, RIC8B, SMAD4, FHIP2A, TAPT1, VEZF1, PAFAH1B1, STX17, AFTPH, PABPC1P4, NLGN1, RASGRP1,
TOM1L1, ARL15, KAT6A, CGGBP1, MYO3A, ATF2, ZNF654, TMED8, PBX3, KIF13A, XRN1, ETV1, RAB11FIP2, TTBK2, KLHL2, ARMCX4, ANKRD17, CYP4V2, IRAK4, ATP6V1B2, GSK3B, VPS37A, FOXN3, FMN2, ZDHHC2,
GRK3, FRS2, MMAA, ATF6, THAP5, SNX13, PTP4A1, A1CF, BLTP1, PCDHGA2, SOS1, JAKMIP2, ZHX1, CACNA2D2, ATMIN, IGIP, RAB22A, SSR1, HELZ, SLC41A2, DCP1B, RAB30, FNDC3A, UNC13A, ZFP92,
ITPR1, NAV1, VLDLR, SNAP91, SOCS4, DACH1, SGPP2, INA, NFASC, RTN1, SERTM1, RCAN2, FRY, MARK1, ST18, SETBP1, TDRD6, CAPN7, CTA-246H3.8, MYO5A, GGA2, RAB3B, UBE2J1, ZNF81, TNKS2,
POLK, PKD2, PAPSS2, TENT4B, HOOK1, KLHL42, SDR42E1, NR2C2, TMEM170B, VAMP4, SOX5, SYT11, MTMR3, IKZF5, ADAM22, PAPOLA, KCNC1, ZDHHC21, PTBP3, SLC4A10, MPP7, UBE2D3, ATP9A, JAK1, TMOD1,
CNOT6L, PRLR, NBR1, GCNT4, PLCXD3, ZBTB41, PCM1, ZBTB38, PRR14L, PAK3, MUC13, RAPH1, G3BP2, MIA2, SLITRK1, SIK2, HTR1F, ETV3, VPS54, GCH1, PDE8A, SCG3, RIMOC1, RNF180, ARFGEF3,
TRIM33, KSR2, DENND11, RPS6KA3, GOLM2, ABLIM1, CACNB2, RGPD6, FGF12, CYB561D1, RABEP1, USP45, SENP6, STXBP6, BCOR, NPAS3, SLC25A53, ZFAND4, SMAD1, PIAS1, MTSS1, SCG2, AKT3, EPM2AIP1, SCN3B
